# IL6

Organism: Homo sapiens
Source: miEAA, miRTarBase mature

microRNAs (22):
- hsa-miR-146a-5p
- hsa-miR-124-3p
- hsa-miR-149-5p
- hsa-miR-125a-3p
- hsa-miR-223-3p
- hsa-miR-107
- hsa-miR-106a-5p
- hsa-let-7a-5p
- hsa-miR-142-3p
- hsa-miR-136-5p
- hsa-miR-335-5p
- hsa-miR-98-5p
- hsa-let-7f-5p
- hsa-miR-203a-3p
- hsa-miR-1-3p
- hsa-miR-26a-5p
- hsa-let-7c-5p
- hsa-miR-365a-3p
- hsa-miR-155-5p
- hsa-miR-451a
- hsa-miR-146b-5p
- hsa-miR-9-5p
